Phenotype: nutrient uptake: decreased (putrescine)
Species: Saccharomyces cerevisiae S288C
Database: Saccharomyces Genome Database phenotype annotations
Parent terms: is a nutrient uptake: decreased

Genes whose perturbation gives this phenotype (3):
- AGP2 (Agp2p): null, classical genetics, decrease in putrescine uptake PMID:15855155
- DUR3 (Dur3p): null, classical genetics PMID:17218313
- SAM3 (bifunctional polyamine/amino acid permease SAM3): null, classical genetics PMID:17218313
